Organism: Mus musculus
Source: Gene Ontology annotations
Aspect: biological process
Evidence codes: IDA direct assay; IEA electronic annotation; IMP mutant phenotype; ISO sequence orthology; ISS sequence or structural similarity

Genes annotated directly (9):
- Akt1 (Akt serine/threonine kinase 1): acts upstream of or within, ISO
- Atf4 (activating transcription factor 4): involved in, IDA PMID:12667446; IMP PMID:14729979; IEA; ISO
- Eif2ak3 (eukaryotic translation initiation factor 2 alpha kinase 3): acts upstream of or within, ISO | involved in, IMP PMID:10882126; IMP PMID:14729979; IDA PMID:16418533; IMP PMID:17707796; 3 more
- Eif2s1 (eukaryotic translation initiation factor 2, subunit 1 alpha): acts upstream of or within, ISO | involved in, ISS; IEA; ISO
- Hspa5 (heat shock protein family A (Hsp70) member 5): acts upstream of or within, ISO
- Nfe2l2 (nuclear factor, erythroid derived 2, like 2): involved in, IDA PMID:14517290
- Qrich1 (glutamine-rich 1): involved in, IMP PMID:39662754; ISO
- Rpap2 (RNA polymerase II associated protein 2): involved in, ISS; IEA; ISO
- Tmed2 (transmembrane p24 trafficking protein 2): acts upstream of or within, IMP (occurs in liver) PMID:28797121

GO term: PERK-mediated unfolded protein response
The series of molecular signals mediated by the endoplasmic reticulum membrane stress sensor PERK (PKR-like ER kinase). Begins with activation of PERK in response to endoplasmic reticulum (ER) stress and ends with regulation of a downstream cellular process, e.g. transcription. The main substrate of PERK is the translation initiation factor eIF2alpha. Serine-phosphorylation of eIF2alpha by PERK inactivates eIF2alpha and inhibits general protein translation. In addition, eIF2alpha phosphorylation preferentially increases the translation of selective mRNAs such as ATF4 (activating transcription factor 4), which up regulates a subset of UPR genes required to restore folding capacity.
Identifier: GO:0036499
Synonyms: endoplasmic reticulum unfolded protein response; PERK signaling; PERK branch of UPR; PKR-like ER kinase signal transduction; UPR signaling by PERK stress sensor
Parent terms: is a ER-nucleus signaling pathway; is a endoplasmic reticulum unfolded protein response; is a integrated stress response signaling
